GO term: cell periphery
Species: Dictyostelium discoideum
Database: Gene Ontology annotations
Description: The broad region around and including the plasma membrane of a cell, encompassing the cell cortex (inside the cell), the plasma membrane, and any external encapsulating structures.
Identifier: GO:0071944
Parent terms: is a cellular anatomical structure
Child terms with annotated genes: plasma membrane (729); cell cortex (196)
Aspect: cellular component
Further genes annotated only to more specific terms: 826
Evidence codes: IDA direct assay; IEA electronic annotation

Genes annotated directly (10):
- acaA (adenylate cyclase): located in, IDA PMID:19047467
- ampA (adhesion modulation protein A): located in, IDA PMID:23126556
- cadA (calcium-dependent cell adhesion molecule-1): located in, IDA PMID:38986731
- DDB_G0272368 (hypothetical protein): located in, IDA PMID:22809629
- DDB_G0281669 (hypothetical protein): located in, IDA PMID:22307974
- gpbB (hypothetical protein): part of, IDA PMID:24930026
- osbA (oxysterol binding family protein, member 1): located in, IDA PMID:12220630
- pitA (hypothetical protein): located in, IDA PMID:10769190; IEA
- pitB (hypothetical protein): located in, IDA PMID:10769190; IEA
- tcf25 (Nulp1-type basic helix-loop-helix domain-containing protein): located in, IDA (exists during sorocarp development) PMID:21468302

Genes annotated directly: located in, IEA (6):
ndrB, fimA, pitD, pitC, gmfA, ap2s1
